Gene set: enforce
Species: Homo sapiens
Database: Harmonizome dataset GeneRIF Biological Term Annotations
Set type: biological term
Association: gene-biological term associations from literature-supported statements describing functions of genes
Measurement: association by literature curation

Genes (9):
ADARB1, DANCR, DCLRE1B, F10, FHL2, MAPT, POLR2A, SPAG5, WEE1
